LINC01877
Homo sapiens, Enrichr library lncHUB lncRNA Co-Expression

Set type: genes whose expression correlates most with the named gene across public RNA-seq samples
Resource: https://amp.pharm.mssm.edu/lnchub/

Genes (100):
- APBB1 (amyloid beta precursor protein binding family B member 1)
- SLAIN1 (SLAIN family member 1)
- SIRT2 (sirtuin 2)
- KCNJ10 (potassium inwardly rectifying channel subfamily J member 10)
- B3GAT1 (beta-1,3-glucuronyltransferase 1)
- PACS2 (phosphofurin acidic cluster sorting protein 2)
- IGSF11 (immunoglobulin superfamily member 11)
- FMNL2 (formin like 2)
- DBNDD2 (dysbindin domain containing 2)
- GRM3 (glutamate metabotropic receptor 3)
- MOBP (myelin associated oligodendrocyte basic protein)
- PLP1 (proteolipid protein 1)
- SLC5A11 (solute carrier family 5 member 11)
- OMG (oligodendrocyte myelin glycoprotein)
- SYS1-DBNDD2 (SYS1-DBNDD2 readthrough (NMD candidate))
- SEC14L5 (SEC14 like lipid binding 5)
- GPR37 (G protein-coupled receptor 37)
- HEPACAM (hepatic and glial cell adhesion molecule)
- OTUD7A (OTU deubiquitinase 7A)
- DIPK1C (divergent protein kinase domain 1C)
- FEZ1 (fasciculation and elongation protein zeta 1)
- CHADL (chondroadherin like)
- MOG (myelin oligodendrocyte glycoprotein)
- TAFA5 (TAFA chemokine like family member 5)
- NKX6-2 (NK6 homeobox 2)
- TSC22D4 (TSC22 domain family member 4)
- SH3GL3 (SH3 domain containing GRB2 like 3, endophilin A3)
- GPM6B (glycoprotein M6B)
- GNG7 (G protein subunit gamma 7)
- STMN4 (stathmin 4)
- RFTN2 (raftlin family member 2)
- AMER2 (APC membrane recruitment protein 2)
- SEPTIN8 (septin 8)
- DAAM2 (dishevelled associated activator of morphogenesis 2)
- NKAIN2 (sodium/potassium transporting ATPase interacting 2)
- SEPTIN4 (septin 4)
- CNP (2',3'-cyclic nucleotide 3' phosphodiesterase)
- OPALIN (oligodendrocytic myelin paranodal and inner loop protein)
- CNTNAP4 (contactin associated protein family member 4)
- CLDN11 (claudin 11)
- PRR18 (proline rich 18)
- CLASP2 (cytoplasmic linker associated protein 2)
- TUBB4A (tubulin beta 4A class IVa)
- TTYH2 (tweety family member 2)
- PHLPP1 (PH domain and leucine rich repeat protein phosphatase 1)
- HEPN1 (hepatocellular carcinoma, down-regulated 1)
- ANKS1B (ankyrin repeat and sterile alpha motif domain containing 1B)
- PAQR6 (progestin and adipoQ receptor family member 6)
- MTURN (maturin, neural progenitor differentiation regulator homolog)
- TTLL7 (tubulin tyrosine ligase like 7)
- CADM4 (cell adhesion molecule 4)
- MAPK8IP1 (mitogen-activated protein kinase 8 interacting protein 1)
- IL17D (interleukin 17D)
- MAG (myelin associated glycoprotein)
- TPPP (tubulin polymerization promoting protein)
- TMEM144 (transmembrane protein 144)
- SLCO1A2 (solute carrier organic anion transporter family member 1A2)
- ALDOC (aldolase, fructose-bisphosphate C)
- ADARB2 (adenosine deaminase RNA specific B2 (inactive))
- ERMN (ermin)
- TMEM235 (transmembrane protein 235)
- TTYH1 (tweety family member 1)
- PPP2R2B (protein phosphatase 2 regulatory subunit Bbeta)
- GNAO1 (G protein subunit alpha o1)
- QKI (QKI, KH domain containing RNA binding)
- HAPLN2 (hyaluronan and proteoglycan link protein 2)
- FAM107A (family with sequence similarity 107 member A)
- LMTK1 (lemur tail kinase 1)
- PLXNB3 (plexin B3)
- VXN (vexin)
- PLEKHB1 (pleckstrin homology domain containing B1)
- CORO2B (coronin 2B)
- ELAVL3 (ELAV like RNA binding protein 3)
- CARNS1 (carnosine synthase 1)
- PCYT1B (phosphate cytidylyltransferase 1B, choline)
- KLHL32 (kelch like family member 32)
- CNDP1 (carnosine dipeptidase 1)
- TMEM151A (transmembrane protein 151A)
- MBP (myelin basic protein)
- GPRC5B (G protein-coupled receptor class C group 5 member B)
- NACC2 (NACC family member 2)
- FGF1 (fibroblast growth factor 1)
- S100B (S100 calcium binding protein B)
- ZNF536 (zinc finger protein 536)
- MAP6D1 (MAP6 domain containing 1)
- CERS1 (ceramide synthase 1)
- ABCA2 (ATP binding cassette subfamily A member 2)
- IQCK (IQ motif containing K)
- GPR62 (G protein-coupled receptor 62)
- CNTN2 (contactin 2)
- DNAJC6 (DnaJ heat shock protein family (Hsp40) member C6)
- ZCCHC24 (zinc finger CCHC-type containing 24)
- GJC2 (gap junction protein gamma 2)
- PEX5L (peroxisomal biogenesis factor 5 like)
- SYT11 (synaptotagmin 11)
- SHISA4 (shisa family member 4)
- PCBP4 (poly(rC) binding protein 4)
- CLDND1 (claudin domain containing 1)
- CMTM5 (CKLF like MARVEL transmembrane domain containing 5)
- MVB12B (multivesicular body subunit 12B)
